GO term: myeloid dendritic cell activation involved in immune response
Species: Canis lupus familiaris
Database: Gene Ontology annotations
Description: The change in morphology and behavior of a myeloid dendritic cell resulting from exposure to a cytokine, chemokine, cellular ligand, or soluble factor, leading to the initiation or perpetuation of an immune response.
Identifier: GO:0002277
Parent terms: is a myeloid dendritic cell activation; is a myeloid cell activation involved in immune response
Aspect: biological process
Evidence codes: IEA electronic annotation

Genes annotated directly (3):
- PYCARD (PYD and CARD domain containing): involved in, IEA
- SLAMF1 (signaling lymphocytic activation molecule family member 1): involved in, IEA
- DOCK2 (dedicator of cytokinesis 2): involved in, IEA
